# WEE2 (WEE2 oocyte meiosis inhibiting kinase)

Organism: Homo sapiens
Source: KEA3, GTEx.coexp library
Content: genes co-expressed with the kinase across GTEx samples

Co-expressed genes (300):
SFXN2, LINC01634, KLHL34, RPAIN, NAA25, KCNA7, XPO4, B3GALNT2, PCBD2, TRAPPC11, CASQ1, ENAM, IDI2, FMO1, MACROD1, PEX1, ZXDA, BKGD, RRAGB, CA3, CACNB1, ZNF16, UBE2D4, TNKS, TMEM237,
ZNF337-AS1, RIF1, UACA, PRKAB2, HYAL4, LINC00515, TOLLIP-DT, COA6-AS1, LINC01625, GUF1, C10orf71, ZNF33A, ZNF843, TRIM52-AS1, KLHDC2, GPALPP1, MYADML2, BNIP3, ANXA7, ATG14, FREM2, TTC32, USP24, TMEM174, MYL1,
SLC30A9, HOMER2, TMOD4, NPHS1, SMIM19, NOS1, PHYHD1, TRIM45, RWDD2B, NUP133, MYOT, GGACT, DOP1A, TOMM7, NDUFAF6, EDRF1-DT, TBC1D17, TARS3, TSNARE1, USO1, LIFR-AS1, LINC02308, AMPD1, FKTN, ATG2B,
CYB5R5, COA1, CLCN1, DET1, TMEM18, IQCH-AS1, ASH1L, ALKBH3, PEX7, TMEM38A, C17orf113, CLCC1, DCAF8, LINC02294, MINCR, UFL1, RPA1, MSS51, COL18A1-AS1, RPUSD4, PCMTD1, CDNF, EGF, LRIG2, DUS4L,
APPL1, TCEA3, NUDT12, WNT8B, PKIA, RPRD2, RINT1, SLC25A36, PAXIP1-DT, ANKRD23, TDRD3, DIS3L, FBXL17, LMOD3, VPS52, CACNG1, DUSP26, RCOR3, MED14, ACVR2B-AS1, LINC00871, USP30, SDHAF4, MYOZ1, DUSP29,
IKZF5, MIEF2, JPH1, CRY2, PHKG1, GAMT, CACNA1S, HOXC9, ZNF197, DCAF16, STX17-AS1, TRAP1, RFX7, LGR5, PLA2G12A, ANKRD39, MRS2, TMEM246-AS1, KBTBD12, GATM, LINC02541, TNKS2, ETFBKMT, FBP2, FOXJ3,
MECR, RXRG, TRIM7, TMEM128, CMBL, ILF3-DT, AGMAT, VPS51, TNNT1, MTR, PPP2R3A, CACNG6, SH3YL1, SENP7, SP4, ARMCX5, LINC01376, COX11, SMARCA2, ZNF441, BBS2, KTN1-AS1, MIR1-1HG, IMMP1L, KICS2,
MRPL23-AS1, SETD6, MIOX, COG1, ASCL5, CEP68, TATDN3, CAPN3, TOMM20, TRIM72, ABCA5, MFSD8, SOX9-AS1, TTC21B, DHRS4-AS1, LINC01874, HYKK, PARP2, ITIH6, MNAT1, ZNF554, ARID1B, CUTC, RMP64, PUM1,
EIF4B, DMAC2L, MARCHF6, CNNM3-DT, CNBP, ART1, RNPC3, MPV17L, MYLK2, TSNAX, CUL5, GLUD1P3, ULK1, RBP1, C8orf44, LINC00845, LRRC38, NT5C1A, PNPLA4, LINC01788, TNNI1, KBTBD13, RAP2C-AS1, ANKRD13C, KLHL33,
RNF212B, VGLL2, ANGEL2, LRRC47, ZNF706, NEU3, L2HGDH, YIPF7, DNAJC24, HOXC-AS1, TAL2, KMT2C, ATP1B4, TATDN1, LMO1, AKAP9, SMTNL1, NMNAT3, DPH6, ANAPC5, ELP2, SHPRH, ALG1L1P, SLC36A2, ZC3H6,
METAP1D, KLHDC1, ACTA1, CBR4, SCGB2B2, MAP4K3, MYOZ3, TAF1, LINC01607, TMEM192, PRSS56, KAT14, UBE2E3, LINC02097, ABHD18, KBTBD3, BBOX1, CIROZ, LETMD1, DPP8, EEF1AKMT2, TMEM52, ASB14, GCFC2, ZNF705EP,
ASB16, ZC3H8, SLC25A46, STEEP1, SKIC3, LINC01020, TOGARAM1, NFX1, YTHDC2, UBE2Q2P1, BTF3L4, FBXO3, LRRC30, SLC25A5-AS1, SIX1, EXOC4, WEE2-AS1, RERG-AS1, ZNF138, LINC01928, CARF, UQCC6, FAN1, AMOT, LYPLAL1
